Organism: Homo sapiens
Source: Harmonizome dataset ChEA Transcription Factor Targets
Set type: transcription factor
Association: target gene-transcription factor associations from low-throughput or high-throughput transcription factor functional studies
Measurement: association by data aggregation

Genes (140):
SKP2, SDF2, HSP90AA1, SIAH1, UPF1, SCOC, PLA2G6, GOLGA1, RAB8A, DKKL1, CDC20, ADAM9, HNRNPLL, KCNAB3, PPP1R11, ADO, NUBP2, SYNGR4, CALM2, SLC13A3, TAF9, CBLL1, PABPC1, CREBRF, ZSCAN2,
CNTROB, DNAH8, DYNLT2, NCAPD2, DVL2, SUB1, PPM1G, CATSPERT, UBB, FKBP7, EPYC, CGGBP1, EXOSC3, RANBP17, SNX1, GBF1, GBP6, UBR7, DMD, AURKA, MAT2A, ARF4, PSPC1, ARHGEF39, AIRIM,
GOLGA7, PEF1, POC1B, TEAD2, NCOA5, CIC, HNRNPUL1, YY1, BTF3L4, RFX5, MOAP1, PITX3, UBE2S, RALGPS2, RMI2, TK2, CLPTM1, CENPP, KHDRBS1, TBL2, GALNT4, MATR3, SCAI, COA3, CDCA8,
MUM1, DNAJA3, SCPEP1, CLIC1, CNTD1, ODF4, RASAL3, NRBF2, TM9SF3, RNF8, ZFAND3, FBP1, GYS1, KATNAL2, UBE2T, CFAP161, ILF3, CEP85, LRRC61, TRAPPC1, KIF20A, NEK2, POLH, PLEKHA3, SUPT6H,
TMEM143, RAD17, RADIL, KAT7, CEP43, ARHGAP19, BRD8, LIN7A, WIZ, MSH5, CEP20, MED6, TEX47, PHF23, XPO5, HCCS, PARPBP, CDCA3, KLF9, PIWIL1, CCNB3, PFKP, CSHL1, ADAM32, USP5,
SNRNP70, SYCP1, GZF1, NOL8, TRIM59, CIAO2A, ACTL9, PRPF19, CKLF, FLACC1, CORO7, ZNF207, SPSB3, EXOC8, TXNDC12

Gene set: MYBL1
v-myb avian myeloblastosis viral oncogene homolog-like 1.  (NCBI Entrez Gene Database, 4603)
Link: http://www.ncbi.nlm.nih.gov/gene/4603
